Set: Congenital Fiber Type Disproportion
Species: Homo sapiens
Database: Enrichr library DisGeNET
Set type: genes associated with a disease
Resource: https://www.disgenet.org

Genes (28):
ACTA1, B4GAT1, BIN1, CCDC78, CD38, CHKB, DMPK, DNM2, FKRP, FKTN, HACD1, ITGA7, LARGE1, LMNA, MAP3K20, MTM1, MTMR14, MYF6, MYH7, MYH7B, MYL2, ORAI1, RYR1, SELENON, SPEG,
STIM1, TPM2, TPM3
